Organism: Homo sapiens
Source: miEAA, NPInter mature

microRNAs (6):
hsa-miR-124-3p, hsa-miR-485-3p, hsa-miR-506-3p, hsa-miR-615-3p, hsa-miR-6884-5p, hsa-miR-769-3p

microRNA set: PLEC
